Organism: Drosophila melanogaster
Source: FlyEnrichr library GO Cellular Component 2018
Set type: genes annotated to a Gene Ontology cellular component

Genes (28):
- barc (barricade)
- CG12343 (uncharacterized protein)
- CG13625 (uncharacterized protein)
- CG14641 (uncharacterized protein)
- CG3198 (uncharacterized protein)
- CG5986 (uncharacterized protein)
- CG7564 (uncharacterized protein)
- LS2 (Large Subunit 2)
- LSm7 (Like Sm 7)
- mdlc (midlife crisis)
- ncm (nucampholin)
- Prp18 (Prp18)
- Prp19 (Pre-RNA processing factor 19)
- Prp39 (pre-mRNA processing factor 39)
- Prp40 (pre-mRNA processing factor 40)
- Sf3a1 (Splicing factor 3a subunit 1)
- Sf3a2 (Splicing factor 3a subunit 2)
- Sf3b1 (Splicing factor 3b subunit 1)
- Sf3b2 (Splicing factor 3b subunit 2)
- Sf3b6 (Splicing factor 3b subunit 6)
- sip1 (septin interacting protein 1)
- SmB (Small ribonucleoprotein particle protein SmB)
- SmD1 (Small ribonucleoprotein particle protein SmD1)
- SmD3 (Small ribonucleoprotein particle protein SmD3)
- snRNP-U1-70K (small ribonucleoprotein particle U1 subunit 70K)
- snRNP-U1-C (small ribonucleoprotein particle U1 subunit C)
- SNRPG (Small nuclear ribonucleoprotein G)
- U2af50 (U2 small nuclear riboprotein auxiliary factor 50)

Gene list: U2-type spliceosomal complex (GO:0005684)
